# T-tubule

Organism: Bos taurus
Source: Gene Ontology annotations
Aspect: cellular component
Evidence codes: IBA biological aspect of ancestor; IEA electronic annotation; ISS sequence or structural similarity

Invagination of the plasma membrane of a muscle cell that extends inward from the cell surface around each myofibril. The ends of T-tubules make contact with the sarcoplasmic reticulum membrane.

Genes annotated directly (7):
- SCN2B (sodium voltage-gated channel beta subunit 2): is active in, IEA
- SLC8A1 (solute carrier family 8 member A1): is active in, IBA
- CAPN3 (calpain 3): located in, ISS
- CACNG1 (calcium voltage-gated channel auxiliary subunit gamma 1): located in, ISS
- FXYD1 (FXYD domain containing ion transport regulator 1): located in, ISS; IEA
- DYSF (dysferlin): located in, IEA | is active in, IBA
- KCNJ2 (potassium inwardly rectifying channel subfamily J member 2): located in, ISS; IEA

Genes annotated directly: located in, IEA (17):
ANK2, ANK3, ATP1A2, ATP2B4, BIN1, CACNA1C, CACNA1S, CACNA2D1, CAV3, CLCN1, NOS1, PPP3CB, RYR1, SCN1A, SCN5A, STAC3, STBD1

Further genes annotated to more specific terms (5):
CACNB2, CACNB3, CACNG4, CACNG6, CACNG7

Identifier: GO:0030315
Synonyms: transverse tubule
Parent terms: is a cellular anatomical structure; part of sarcolemma
Child terms with annotated genes: L-type voltage-gated calcium channel complex (8)
